Compound: Hexylene glycol
Species: Homo sapiens
Database: DSigDB
Evidence: Therapeutic Target Database

Inhibitor (12):
- CTPS1 (CTP synthase 1)
- CALM1 (calmodulin 1)
- DLG4 (discs large MAGUK scaffold protein 4)
- PTPN1 (protein tyrosine phosphatase non-receptor type 1)
- HSP90AA1 (heat shock protein 90 alpha family class A member 1)
- CALM2 (calmodulin 2)
- PGF (placental growth factor)
- SELP (selectin P)
- AKR1C3 (aldo-keto reductase family 1 member C3)
- CALM3 (calmodulin 3)
- PLA2G1B (phospholipase A2 group IB)
- NOS3 (nitric oxide synthase 3)
